GO term: salicin transport
Species: Arabidopsis thaliana
Database: Gene Ontology annotations
Description: The directed movement of salicin (saligenin-beta-D-glucopyranoside), a glucoside of o-hydroxybenzylalcohol, into, out of or within a cell, or between cells, by means of some agent such as a transporter or pore.
Identifier: GO:0042948
Parent terms: is a beta-glucoside transport; is a organic hydroxy compound transport
Aspect: biological process
Evidence codes: IEA electronic annotation

Genes annotated directly (1):
- SUC9 (sucrose-proton symporter 9): involved in, IEA
